LBX1-AS1 (Homo sapiens): relations recorded in curated interaction databases

LBX1-AS1 interacts with RIGI (BioGRID) [PMID 32513696].